Organism: Homo sapiens
Source: Harmonizome dataset HPO Gene-Disease Associations
Set type: phenotype
Association: gene-phenotype associations by mapping disease genes to disease phenotypes
Measurement: association by data aggregation

Genes (1132):
A2ML1, AAAS, AAGAB, ABCA1, ABCB1, ABCB11, ABCB4, ABCC2, ABCC6, ABCC8, ABCD1, ABCD3, ABCD4, ABCG5, ABCG8, ABHD5, ACAD9, ACADM, ACADVL, ACOX1, ACTA1, ACTA2, ACTB, ACTG2, ACVR2B,
ACVRL1, ADA, ADA2, ADAM17, ADAMTS13, ADAMTSL2, ADK, AFG3L2, AGA, AGGF1, AGL, AGPAT2, AHI1, AICDA, AIRE, AK2, AKR1D1, AKT1, AKT2, ALAS2, ALDH7A1, ALDOA, ALDOB, ALG1, ALG13,
ALG3, ALG6, ALG8, ALG9, ALMS1, ALS2, AMACR, AMER1, ANK1, ANKS6, ANTXR2, AP1S1, AP2S1, AP3B1, APC, APOA1, APOB, APOC2, APOE, AR, ARHGAP31, ARL13B, ARL6, ARNT2, ARSA,
ARSB, ARVCF, ARX, ASAH1, ASCC1, ASCL1, ASL, ASS1, ASXL1, ATM, ATP1A3, ATP7A, ATP7B, ATP8B1, ATPAF2, ATRX, ATXN1, ATXN10, ATXN2, ATXN3, ATXN7, ATXN8, ATXN8OS, AUH, AVP,
AXIN1, AXIN2, B3GALT6, B3GLCT, B9D1, B9D2, BAAT, BAX, BAZ1B, BBIP1, BBS1, BBS10, BBS12, BBS2, BBS4, BBS5, BBS7, BBS9, BCKDHA, BCKDHB, BCL11A, BCL2, BCL6, BCOR, BCR,
BCS1L, BDNF, BIRC3, BLM, BLNK, BLVRA, BMPR1A, BOLA3, BPGM, BRAF, BRCA1, BRCA2, BRIP1, BSCL2, BTD, BTK, BUB1, BUB1B, BUB3, C1S, C4A, CA2, CACNA1A, CALR, CARD11,
CARD9, CASP10, CASP8, CASR, CAV1, CAVIN1, CBLIF, CBS, CC2D2A, CCBE1, CCDC22, CCDC39, CCN2, CCND1, CCR6, CD19, CD27, CD3G, CD40LG, CD79A, CD79B, CD81, CD96, CDAN1, CDC6,
CDC73, CDH1, CDIN1, CDK4, CDKL5, CDKN1A, CDKN1B, CDKN1C, CDKN2A, CDKN2B, CDKN2C, CDKN2D, CEL, CEP164, CEP290, CEP41, CEP57, CEP83, CFM1, CFTR, CHAT, CHCHD10, CHD7, CHEK2, CHMP1A,
CHMP2B, CHRM3, CHRNA1, CHRNB1, CHRND, CHRNE, CHRNG, CHST14, CIDEC, CIITA, CISD2, CLCN1, CLCN7, CLDN1, CLEC7A, CLIP2, CLMP, COA5, COG4, COG6, COG8, COL14A1, COL18A1, COL1A1, COL3A1,
COL5A1, COL5A2, COL7A1, COLQ, COMT, COQ2, COX10, COX14, COX15, COX20, COX4I2, COX6B1, COX7B, CPLANE1, CPOX, CPT1A, CPT2, CR2, CREBBP, CRKL, CSF3R, CSPP1, CTC1, CTHRC1, CTLA4,
CTNNB1, CTNS, CTSA, CTSC, CTSK, CYBA, CYBB, CYC1, CYP19A1, CYP27A1, CYP7B1, DBT, DCC, DCHS1, DCLRE1C, DCTN4, DDC, DDHD2, DDIT3, DDOST, DDX59, DGAT1, DGUOK, DHCR24, DHCR7,
DHFR, DHODH, DIS3L2, DKC1, DLD, DMPK, DNAI1, DNAJB6, DNAJC19, DNASE1L3, DNMT3B, DOCK6, DOLK, DPAGT1, DPM1, DPM3, DPYS, DSP, DUOX2, DUOXA2, DYNC2H1, DYNC2I1, DYNC2I2, EARS2, ECE1,
EDN3, EDNRB, EFEMP2, EFTUD2, EHMT1, EIF2AK3, ELN, ELP1, ENG, EOGT, EP300, EPCAM, EPHX1, EPM2A, ERBB2, ERCC2, ERCC3, ERCC4, ERCC6, ERCC8, ESCO2, ETFA, ETFB, ETFDH, EWSR1,
EYA1, F12, F2, F5, F9, FADD, FAH, FAM111A, FAN1, FANCA, FANCB, FANCC, FANCD2, FANCE, FANCF, FANCG, FANCI, FANCL, FANCM, FAS, FASLG, FASTKD2, FAT4, FBLN5, FBN1,
FBN2, FBP1, FBXL4, FECH, FERMT1, FERMT3, FGA, FGB, FGF20, FGFR1, FGFR2, FGFR3, FGG, FH, FIG4, FLCN, FLNA, FLVCR1, FMO3, FMR1, FOS, FOXE1, FOXF1, FOXG1, FOXP1,
FOXP3, FOXRED1, FRAS1, FREM1, FREM2, FSHR, FTL, FUCA1, FUS, FUZ, G6PC1, G6PC3, G6PD, GAA, GABRD, GALE, GALK1, GALNS, GALT, GATA1, GATA2, GATA3, GATA6, GBA1, GBE1,
GCDH, GCH1, GCK, GDF1, GDF2, GDF3, GDF6, GDNF, GFI1B, GFM1, GJB1, GJB2, GJB6, GLA, GLB1, GLI3, GLIS3, GMPPA, GNA11, GNAI3, GNAS, GNE, GNMT, GNPTAB, GNS,
GP1BA, GP1BB, GPC3, GPC4, GPD1, GPI, GPIHBP1, GREM1, GRIP1, GTF2H5, GTF2I, GTF2IRD1, GUCY1A1, GUCY2C, GUCY2D, GUSB, H19, HADH, HADHA, HADHB, HAMP, HBA1, HBA2, HBB, HBG1,
HBG2, HCCS, HDAC4, HDAC8, HESX1, HEXB, HFE, HGSNAT, HIRA, HJV, HK1, HLA-B, HLA-DPB1, HLA-DRB1, HMBS, HMGA2, HMGCL, HMOX1, HNF1A, HNF1B, HOXD13, HPD, HPGD, HPRT1, HPS1,
HPSE2, HRAS, HSD17B4, HSD3B7, HYLS1, ICOS, IDS, IDUA, IFIH1, IFT122, IFT140, IFT172, IFT27, IFT43, IFT80, IGF2R, IGHM, IGHV4-34, IGLL1, IL10, IL10RA, IL10RB, IL12B, IL12RB2, IL17F,
IL17RA, IL1RN, IL21, IL21R, IL23R, IL2RA, IL2RG, IL6, IL7R, INPP5E, INPPL1, INS, INSR, INVS, IQCB1, IRF1, IRF5, IRGM, IRX5, ITCH, ITGA2B, ITGA6, ITGA8, ITGB2, ITGB3,
ITGB4, ITK, ITS, IYD, JAG1, JAK2, JAK3, JAM3, JUP, KANSL1, KAT6B, KCNAB2, KCND3, KCNJ11, KCNK9, KCNQ1OT1, KIF7, KIFBP, KIT, KLF1, KLF6, KLLN, KMT2D, KRAS, KRIT1,
KRT16, KRT17, KRT18, KRT6A, KRT6B, KRT8, L1CAM, LAMA3, LAMB3, LAMC2, LBR, LCAT, LCT, LEMD3, LETM1, LHX1, LHX3, LHX4, LIFR, LIG4, LIMK1, LIPA, LIPE, LMNA, LMNB1,
LMNB2, LPIN2, LPL, LRBA, LRIG2, LRP2, LRP5, LRPPRC, LRRC8A, LRRFIP2, LTBP4, LYRM4, LYST, LYZ, LZTFL1, MALT1, MAN2B1, MAP2K1, MAP2K2, MAPK1, MAPT, MATR3, MBTPS2, MC1R, MCC,
MCCC1, MCEE, MCM4, MCM6, MDM2, MECP2, MED12, MED17, MEFV, MEGF10, MEN1, MEOX1, MET, MID1, MIF, MITF, MKKS, MKS1, MLH1, MLH3, MLX, MMAA, MMAB, MMP1, MMUT,
MNX1, MOGS, MPC1, MPI, MPL, MPV17, MPZ, MRPL3, MRPL44, MRPS16, MRPS22, MS4A1, MSH2, MSH6, MSR1, MT-CO1, MT-CO2, MT-CO3, MT-ND1, MT-ND4, MT-ND5, MT-ND6, MT-TE, MT-TF, MT-TH,
MT-TK, MT-TL1, MT-TQ, MT-TS1, MT-TS2, MT-TW, MTM1, MTRFR, MTTP, MUSK, MUTYH, MVK, MYCN, MYD88, MYH8, MYH9, MYO5B, MYOT, NAA10, NAGA, NAGLU, NALCN, NBEAL2, NBN, NCF1,
NCF2, NCF4, NDUFA1, NDUFA10, NDUFA11, NDUFA12, NDUFA2, NDUFA9, NDUFAF1, NDUFAF2, NDUFAF3, NDUFAF4, NDUFAF5, NDUFAF6, NDUFB3, NDUFB9, NDUFS1, NDUFS2, NDUFS3, NDUFS4, NDUFS6, NDUFS7, NDUFS8, NDUFV1, NDUFV2,
NEB, NEK1, NEK8, NELFA, NEU1, NEXMIF, NFKB2, NFKBIA, NGLY1, NHLRC1, NHP2, NIPBL, NKX2-1, NKX2-5, NLRP3, NOD2, NOP10, NOTCH1, NOTCH2, NOTCH3, NPC1, NPC2, NPHP1, NPHP3, NPHP4,
NPHS1, NRAS, NRTN, NRXN1, NSD1, NSD2, NSUN2, NUBPL, NUP62, OCLN, OCRL, OFD1, OPLAH, OPTN, ORC1, ORC4, OTC, OTX2, PABPN1, PALB2, PANK2, PAX3, PAX4, PAX8, PC,
PCCA, PCCB, PCK1, PCK2, PCNA, PCSK1, PDE6D, PDGFB, PDGFRA, PDGFRB, PDGFRL, PDP1, PDX1, PEPD, PET100, PEX1, PEX10, PEX11B, PEX12, PEX13, PEX14, PEX16, PEX19, PEX2, PEX26,
PEX3, PEX5, PEX6, PEX7, PFKM, PFN1, PGM1, PHKA2, PHKB, PHKG2, PHOX2B, PHYH, PIEZO1, PIEZO2, PIGA, PIGM, PIGN, PIGO, PIGV, PIK3CA, PIK3CD, PIK3R1, PITX2, PKD1, PKHD1,
PKLR, PKP1, PLA2G6, PLCG2, PLEC, PLG, PLIN1, PLOD1, PLP1, PMM2, PMS1, PMS2, PNKD, PNLIP, PNP, PNPLA2, POLD1, POLG, POLG2, POLR1C, POLR1D, POLR3A, POMC, POMT1, PORCN,
POT1, POU1F1, POU6F2, PPARG, PPP1R3A, PQBP1, PRDM16, PRF1, PRKCD, PRKCG, PRKCSH, PRKRA, PRNP, PROKR2, PROP1, PRPS1, PRSS1, PRTN3, PSAP, PSEN1, PSMB8, PSTPIP1, PTCH1, PTCH2, PTDSS1,
PTEN, PTF1A, PTPN11, PTPN12, PTPN22, PTPN3, PTPRC, PTPRJ, PTS, PYCR1, PYGL, QDPR, RAB23, RAB27A, RAD21, RAD51C, RAD54B, RAF1, RAG1, RAG2, RAPSN, RARB, RB1, RBCK1, RBM8A,
RBPJ, RECQL4, REEP1, REG1A, RET, RFC2, RFT1, RFX5, RFX6, RFXANK, RFXAP, RHAG, RHBDF2, RIPK4, RIT1, RMND1, RMRP, RNASEH2A, RNASEH2C, RNU4ATAC, ROR2, RPGRIP1, RPGRIP1L, RPS19, RPS6KA3,
RPSA, RRM2B, RTEL1, SALL1, SALL4, SAR1B, SBDS, SC5D, SCARB2, SCN4A, SDCCAG8, SDHA, SDHB, SDHC, SDHD, SEC23A, SEC23B, SEC63, SELENON, SEMA3E, SERPINA1, SERPING1, SERPINH1, SETBP1, SETX,
SF3B4, SFTPA2, SGSH, SH2B1, SH2B3, SH2D1A, SHANK3, SHH, SI, SKI, SKIC2, SKIC3, SLC10A2, SLC11A2, SLC16A1, SLC17A5, SLC19A2, SLC19A3, SLC20A2, SLC22A5, SLC25A1, SLC25A13, SLC25A15, SLC25A19, SLC25A20,
SLC26A4, SLC29A3, SLC2A10, SLC2A2, SLC30A10, SLC30A2, SLC35A2, SLC37A4, SLC39A4, SLC40A1, SLC46A1, SLC4A1, SLC52A2, SLC52A3, SLC5A5, SLC6A19, SLC6A3, SLC6A8, SLC7A7, SLC9A6, SLCO1B1, SLCO1B3, SLCO2A1, SLX4, SMAD4,
SMC1A, SMC3, SMPD1, SNAI2, SNAP29, SNX10, SOD1, SOS1, SOX10, SOX18, SOX2, SOX3, SP110, SPG11, SPG21, SPG7, SPINK1, SPINK5, SPTB, SRCAP, SRD5A3, STAT1, STAT3, STAT4, STEAP3,
STIM1, STK11, STRA6, STS, STT3B, STX11, STX1A, STX3, STXBP2, SUFU, SUMF1, SURF1, SYT14, TACO1, TALDO1, TARDBP, TARS2, TBCE, TBL2, TBP, TBX1, TBX3, TBXAS1, TCF3, TCF4,
TCIRG1, TCOF1, TCTN1, TCTN2, TCTN3, TECPR2, TEK, TERC, TERT, TET2, TF, TFAP2A, TFR2, TG, TGFB1, TGFBR2, THPO, THRA, THRB, TIMM8A, TINF2, TJP2, TLR4, TMEM138, TMEM165,
TMEM216, TMEM231, TMEM237, TMEM67, TMEM70, TNFRSF13B, TNFRSF13C, TNFRSF1A, TNFSF11, TNFSF12, TNXB, TP53, TP63, TPI1, TPM3, TPO, TRAF3IP2, TREM2, TREX1, TRHR, TRIM32, TRIM37, TRMU, TSC1, TSC2,
TSFM, TSHB, TSHR, TSPYL1, TTC21B, TTC7A, TTC8, TUBB4A, TUFM, TWIST2, TWNK, TYMP, TYROBP, UBE3B, UBR1, UFD1, UGT1A1, UMPS, UNC13D, UPB1, UROD, UROS, USB1, UTP4, VAMP1,
VANGL1, VAPB, VHL, VIPAS39, VPS13A, VPS33B, VPS45, VWF, WAS, WASHC5, WDPCP, WDR19, WDR35, WFS1, WIPF1, WNK1, WNT3, WNT5A, WNT7A, WRAP53, WRN, WT1, XIAP, XPNPEP3, YARS2,
ZAP70, ZBTB24, ZEB2, ZFYVE26, ZIC3, ZNF423, ZNF592

Set: abnormality of the abdominal organs
An abnormality of the viscera of the abdomen. (Human Phenotype Ontology, HP_0002012)
Link: http://compbio.charite.de/hpoweb/showterm?id=HP:0002012
